GO term: endothelin A receptor binding
Species: Canis lupus familiaris
Database: Gene Ontology annotations
Description: Binding to an endothelin A receptor.
Identifier: GO:0031707
Synonyms: endothelin-1 receptor binding
Parent terms: is a bombesin receptor binding
Aspect: molecular function
Evidence codes: IBA biological aspect of ancestor; IEA electronic annotation

Genes annotated directly (1):
- EDN1 (endothelin 1): enables, IBA; IEA
